GO term: extracellular region
Species: Xenopus tropicalis
Database: Gene Ontology annotations
Description: The space external to the outermost structure of a cell. For cells without external protective or external encapsulating structures this refers to space outside of the plasma membrane. This term covers the host cell environment outside an intracellular parasite.
Identifier: GO:0005576
Synonyms: extracellular
Parent terms: is a cellular anatomical structure
Child terms with annotated genes: external encapsulating structure (336); synaptic cleft (12); extracellular organelle (15); blood microparticle (2); extracellular protein-containing complex (45)
Aspect: cellular component
Evidence codes: IBA biological aspect of ancestor; IDA direct assay; IEA electronic annotation; ISS sequence or structural similarity; TAS traceable author statement

Genes annotated directly (9):
- loxl2 (lysyl oxidase like 2): located in, ISS
- wnt11 (Wnt family member 11): located in, IEA; ISS | is active in, IBA
- eva1c (eva-1 homolog C): colocalizes with, IBA
- rspo2 (R-spondin 2): located in, IEA | is active in, TAS PMID:35032551; IBA
- igfbp2 (insulin like growth factor binding protein 2): located in, IEA; ISS | is active in, IBA
- ciroz (ciliated left-right organizer protein containing ZP-N domains): located in, IDA PMID:39753129; IEA
- gdf3 (growth differentiation factor 3): located in, IEA; ISS
- wnt11b (wingless-type MMTV integration site family, member 11B): located in, IEA; ISS | is active in, IBA
- cxcl12 (C-X-C motif chemokine ligand 12): is active in, ISS | located in, IEA

Genes annotated directly: located in, IEA | is active in, IBA (438):
admp f2 LOC101731793 ctsd serpina3 draxin qsox1 wnt10b gip tshb olfml3 gkn1 il10 ccn1l crisp1.6 edn1 flrt3 cpq inhbb nodal6 gdf15 serpinc1 LOC101734074 rspo3 ccn1
cela3a LOC116412105 LOC100497187 dag1 stc2 il1b il20 pkdcc.2 gdf10 c1ql1 agt nog hrg masp2 c6.2 gdf2 cck LOC116407635 LOC100497196 MGC108470 mif c1r twsg2 rbp4 crisp1.11
adm pomc ifnl3.4 sema3c igfbp5 gdf11 sema3e selenop1 ncan LOC116407732 ntf4 klkb1 LOC100488279 wnt8b sspo cela1.2 wnt5b bpi.4 fam3b pi16 tgfa c8b ccn4 LOC116407812 wnt7a
flrt1 LOC100485348 igf1 igfbp4 timp1 cdnf tff3.5 dkk3 f9 f7 LOC108647649 f10 ifnl3 pspn LOC100486161 oxt inhba c1ql2 tff3.3 vwc2l.2 inhbc.2 bglap LOC116412106 LOC100496190 XB5728872
sfrp4 ccn2 cga fetub metrnl pros1 muc19 frzb il6 crisp1.7 c1qtnf4 grn LOC613063 sftpb wnt1 smpdl3b ccn6 wnt2 LOC100495707 LOC100486832 tcn2 clcf1 cpb1 igfbp1 proc.2
bpi vegfb LOC100498083 timp2 pnlip nodal5 muc2 olfml1 cbln4 lefty1 bmp3 serpinb5 LOC100490846 calcb crh.2 bmp5 LOC116410389 fbln1 LOC394967 hbegf ptx3 ache LOC108647333 crh hgfac
dkk2 rnpep c5h6orf58 angptl2 gdf5 angptl7 shbg cd40lg ppt1 dand5 wnt5a LOC105946938 gdf7 nrg1 psap bmp10 olfm1 lcat LOC100487482 dkk1 angptl4 cpe mmp19 admp2 ins
rnaset2 amh pnliprp1 wnt3al tg fstl1 LOC100491016 faslg nodal3.4 masp1 wnt9a tnfsf10 csf3 cpb2 mfap4.2 lipg LOC100485272 ace2 gpld1 ccn3 cblif LOC116407813 LOC116406496 lif hpse
avp sema3d edn2 wfdc1 wnt2b c1qtnf8 slit1 apln angptl1 pla1a c7 LOC116410492 lhb cela1 fgf8 lgi1 bmp2 wnt3a gphb5 c1ql3 bmp4 LOC116412012 ada2 fgf19 tnfsf12
bmper scg2 szl rspo1 LOC100145779 vwc2l LOC101730988 clu LOC100493184 try10 serpine1 f12 gpha2 bmp7 stc1 pnliprp2 LOC116410388 bmp7.2 sfrp2 inha angpt1 artn adgre2 proz nell1
bmp8 dhh LOC105948230 c8a msmp angptl6 XB5763442 c1s prl ren sfrp5 prss1 nog2 selenop2l gdf1 otogl chga gldn cela1.4 gdf6 angpt2 enpp2 hpx mep1a tnfsf11
cela1.5 wnt3 tinagl1 LOC100495470 cpn1 wnt8a prl.2 loxl3 igf2 tff3.8 LOC100485343 tgfb2 crisp2l c1qtnf3 smpd1 LOC100498019 crisp1.3 olfm3 vwc2 fgf4 frzb2 meltf fgf6 myoc cbln2
ngf LOC496623 proc cpa1 pdgfd tnfsf10l MGC107780 angptl3 loxl4 wnt6 lox chit1 fam3d btc vegfd pdgfa prss2 smpdl3a prg4 LOC100486017 kazald1 pcsk9 grem1 fgf1 nodal2
gdf9 vtn umodl1 pnliprp3 igfbpl1 tff3.6 umod.3 nodal chrd fgf2 lgals3 wnt7b crispl gas6 lgi4 tgfb1 LOC101730924 LOC100498622 LOC101732853 creg1 fetubl.4 wnt9b fndc4 plat igf3
ccn5 agrp sftpc LOC116407814 bmp6 sst sostdc1 sema3a crhbp c4a twsg1 ecm1 mst1 sfrpx pltp nppb wnt16 LOC100498539 fcgbp mstn.2 tfpi2 sfrp1 LOC100494113 c6 gh2
wif1 tpo serpine2 dkkx wnt4 eda cbln1 wnt10a olfm4 bdnf fam3a gdnf fstl3 nog4 serpini1 nbl1 LOC116410827 c1ql4 tnfsf13 rarres2 gcg fshb LOC116406450 npy bche
lep lipi timp4 r3hdml creg2 nrtn manf loxl1 kcp scube1 cartpt hgf lpl LOC100489174 mstn nodal3.2 LOC100492329 c9 nodal3 olfml2b edn3 clul1 pcsk2 ahsg lipc
olfm2 nicol1 epo nrg3 muc5ac ihh LOC100494280 wnt7c scube2 LOC100498119 otog LOC116412104 plg

Genes annotated directly: located in, IEA (664):
a2m a2mb a2ml1c a2ml1f a2ml3a a2ml3a.2 a2ml3a.3 a2ml3a.4 a2ml3a.5 a2ml3b a2ml3b.2 a2ml3b.3 a2ml3b.4 a2ml3b.5 abcb6 abhd15 adamts13 adamtsl1 adamtsl2 adamtsl3 adamtsl4 adamtsl5 adamtsl5b adcyap1 adgrb1
adgrb2 adgrg1 adgrl3 adipoq adm2 adm5 aggf1 agrn alb alkal1 alkal2 ambp anos1 apcs apcs.2 apcs.3 apoa1 apoa4 apoa5 apob apoc1 apoc2 apoe apoh apol3
apol6 apold1 apom arsk asah1 avd avd.2 b2m b3gat1 bag6 bglap2 bmp1 bmp15 bpi5 bpil braf c1qa c1qbp c1qc c1qtnf2 c1qtnf5 c1qtnf7 c1qtnf9.2 c1qtnf9b c2
c3 c5 c5h6orf120 c8g ca11 ca6 calu cartptl ccdc126 ccl14 ccl19 ccl20 ccl20.2 ccl20a ccl25 ccl27 ccl28 ccl4 ccl5 cd109 cd109.2 cd109.3 cd109.5 cd109.6 cd14
cd44 cd59 cd63 cd74 cd9 cel cela3a.2 cemip cetp cfb cfi cfp chia chid1 chrdl1 chrdl2 clec11a clps cntf coch col10a1 col11a2 col1a2 col22a1 col26a1
col2a1 col3a1 col5a1 col5a3 col8a1 col8a2 colec10 colec11 comp corin cp cpamd8 cpn2.2 cpxm1 cpxm2 crb2 crim1 crispld1 crispld2 crlf1 crp crp.1 crp.2 crp.3 crp.4
ctf1 ctrb1 ctrb1.2 ctrb2.2 cxcl10 cxcl11 cxcl13 cxcl14 cxcl16 cxcl2 cxcl8a cxcl8a.2 cxcl8b cxcl8b.2 cxcl9 cyb5d2 dao dhrs7c dhrsx dkkl1 dmbt1 dmbt1l dpp4 dpt dsppl.2
ecrg4 egfl8 emid1 emilin1 emilin2 emilin3 endou enox1 enpp1 enpp3 entpd5 epdr1 epgn ereg erfe esm1 f13a1 f5 f8 fam3c fam3d.2 fbln2 fcgbpl1 fetubl fga
fgb fgfbp1 fgfbp2 fgfbp3 fgg fgl1a fgl1b fibin fn1 fstl4 furin gal.2 galnt1 galnt2 gast gatd1 gc gfod1 ggh gh1 ghrh ghrl gla glb1l glipr2
glt1d1 gnrh1 gnrh2 gp2l gpc1 gpx3 grp guca2a hamp hamp2 hhip hhipl1 hhipl1l hhipl2 hmgb2 hsd11b1l hsph1 htra1 htra3 htra4 hyal1 hyal4 iapp ide ifi30
ifi35 ifn4 ifng il11 il12b il15 il16 il17bl il17c il17d il18 il21 il26 il4i1 inhbc insl3 insl5 ism1 ism2 itgbl1 itih2 itih3 itih4 itih5 itih6
itln1 itln2 kars1 kitlg lama1 lama2 lama3 lama4 lama5 ldlr leap2 lgi2 LOC100170611 LOC100329164 LOC100486393 LOC100486511 LOC100486969 LOC100487369 LOC100487643 LOC100487769 LOC100488209 LOC100488359 LOC100488682 LOC100488860 LOC100488932
LOC100489175 LOC100489487 LOC100489587 LOC100489659 LOC100489750 LOC100489901 LOC100490072 LOC100490829 LOC100490929 LOC100490971 LOC100491460 LOC100491968 LOC100492134 LOC100492190 LOC100492550 LOC100492966 LOC100493140 LOC100493190 LOC100493300 LOC100493770 LOC100493779 LOC100494026 LOC100494099 LOC100494201 LOC100494227
LOC100494615 LOC100494645 LOC100494767 LOC100494927 LOC100495290 LOC100495918 LOC100496394 LOC100496716 LOC100496945 LOC100497103 LOC100497148 LOC100497740 LOC100497762 LOC100497845 LOC100497914 LOC100498223 LOC100498609 LOC101730283 LOC101730330 LOC101730404 LOC101730424 LOC101730430 LOC101730495 LOC101731055 LOC101731222
LOC101731336 LOC101731406 LOC101731600 LOC101731684 LOC101731845 LOC101732077 LOC101732176 LOC101732409 LOC101732506 LOC101732535 LOC101732593 LOC101732654 LOC101732745 LOC101732804 LOC101732854 LOC101732943 LOC101733428 LOC101733569 LOC101733890 LOC101734099 LOC101734149 LOC101734259 LOC101734670 LOC101734729 LOC101734775
LOC101734964 LOC101734966 LOC101734971 LOC101734993 LOC105945136 LOC105945597 LOC105945636 LOC105945665 LOC105945734 LOC105945896 LOC105945897 LOC105946151 LOC105946710 LOC105946738 LOC105946905 LOC105947064 LOC105947511 LOC105947860 LOC105947880 LOC105947966 LOC108644479 LOC108645216 LOC108645279 LOC108646250 LOC108647348
LOC108648118 LOC108648133 LOC108648838 LOC116406645 LOC116406646 LOC116406669 LOC116406726 LOC116406767 LOC116406892 LOC116407702 LOC116407767 LOC116407809 LOC116407810 LOC116407811 LOC116407923 LOC116407924 LOC116407943 LOC116408033 LOC116408036 LOC116408062 LOC116408727 LOC116408818 LOC116409784 LOC116409856 LOC116410335
LOC116410804 LOC116410828 LOC116410829 LOC116410893 LOC116411074 LOC116411106 LOC116411652 LOC116411693 LOC116411701 LOC116411705 LOC116412021 LOC116412050 LOC116412052 LOC116412132 LOC116412188 LOC116412212 LOC116412221 LOC116412236 LOC116412290 LOC116412294 LOC116412309 LOC116412325 LOC116412380 LOC116412381 LOC116412416
LOC116412419 LOC116412430 LOC116412458 LOC116412468 LOC779885 lrrc15.2 lrrc17 matn1 matn2 matn3 matn4 mdk mettl24 mgat4a mgat5 MGC107876 MGC108147 MGC108380 MGC145330 MGC64513 MGC89178 mgp mia mmp21 mmrn1
mmrn2 msmb msmb.3 msmb.4 msmb.5 msmb.6 msmb.7 muc6 mxra5 naga nampt naxe ndnfl1 ndp ngrn nmb nms nmu nodal1 nodal5.3 nodal5.4 nodal5.5 notch4 npb npc2
npnt nppa nppc nps npvf npw nsun2 ntf3 ntn1 ntn3 nts nucb1 nucb2 nxph1 nxph2 nxph3 nxph4 oc90 odam olfml2a ovos5a ovos5b ovos5c ovos5d ovos5e
pamr1 papln pcolce pcolce2 pcsk5 pcsk5l pdgfc pdgfrl pdyn pdzd2 penk pgc.2 pgrmc1 pi15 pinlyp pla2g12a pla2g12b pla2g1b pla2g1bl pla2g2d pla2g2e pla2g3 pla2g7 pnoc pradc1
prf1 proca1 prok2 prrg1 prrg2 prrg3 prrg4 prss12 prss23 prss35 pthlh ptn ptprz1 pxdn pyy qpct qpctl qrfp rbp4l reg1b reg4 retn.3 rflb rln3 scg3
scg5 scpep1 sct sdc1 sdf2 sdf2l1 sema3b serpini2 sftpa sftpa1 sftpa2 slit2 slit3 smpd3 smpd5l snca sned1 sod3 sorl1 spink2 srpx2 st3gal1 st3gal2 st3gal8 st6gal1
st8sia4 svbp svep1 sxph tac1 tac3 tf tff3 tff3.2 tgfbr3 thbd thbs1 thbs2 thbs3 thbs4 thdl18 them6 thpo tmem98 tmprss2.12 tmprss2.13 tmprss2.14 tmprss2.15 tmprss2.2 tmprss2.6
tmx1 tnfrsf11b tnfrsf6b tnfsf13b trh tub tulp2 tulp3 ucn ucn3 ush2a uts2 uts2b vegfc vip vit vstm2l vwa7 vwce wapl.2 wfdc2 XB22169518 XB5742360 XB5756113 XB5760648
XB5806301 XB5810166 XB5812873 XB5852574 XB5856184 XB5886928 XB5893022 XB987369 XB987883 xcl1 xt6l xylt2 zp4.2 zpbp2

Genes annotated directly: located in, ISS; IEA (6):
- ag1 (anterior gradient 1)
- ndnf (neuron-derived neurotrophic factor)
- tsku (tsukushi, small leucine rich proteoglycan)
- agr2 (anterior gradient 2, protein disulphide isomerase family member)
- adissp (adipose secreted signaling protein)
- pm20d1 (peptidase M20 domain containing 1)

Genes annotated directly: located in, ISS; IEA | is active in, IBA (6):
- c1qtnf12 (C1q and TNF related 12)
- cfd (complement factor D)
- dipk2a (divergent protein kinase domain 2A)
- cer1 (cerberus 1, DAN family BMP antagonist)
- nell2 (neural EGFL like 2)
- ttr (transthyretin)

Genes annotated directly: is active in, IBA (412):
LOC100495225, LOC101732100, ctsl, ctgfl, fgf23, LOC100498084, chgb, ctsc, tafa4, csmd2, LOC100497309, mmp11, LOC100485478, mmp16, ela3b, plod1, fgl1l, LOC100485772, crisp-a, bcan, LOC116408581, h2bc12, cbl, prss1.2, fgf23.2,
asah2, mhc1-uba13.5, gal, ctss, XB986811, LOC100489882, mr1l, LOC116406427, timp3, astl2d.2, moxd1, astl3b.2, gusb, zp3, mmp13l, LOC493495, amy2b, LOC116409490, LOC100485347, fgf3, LOC101733516, mmp2, atrn, rs1, plod2,
fzd10, hexb, thdl17, LOC108644486, LOC100497727, lyg2, pglyrp2, LOC101730792, LOC116408030, wfikkn1, XB5962685, LOC100490370, LOC116408899, lvrn, zp3.2, astl3c, kera, LOC101734343, sparc, tafa5, LOC100490646, serpina3k, rictor, npepps, igfals,
LOC100485189, LOC116410289, ctsk, selp, LOC101734387, klf7, mmp17, LOC100486730, LOC100494293, mhc1-uba13.2, LOC100498318, radx, LOC100494295, ppt2, efemp2, fcn2l, fam20a.2, LOC101730747, LOC101731067, LOC116408605, LOC101733339, fgl2, ncib, XB5758585, LOC101732737,
LOC116412071, tff3.7, ckb, serpinb11, lta, LOC116409525, csmd1, col6a3, LOC100489361, LOC100493606, fcn2, LOC101732800, xdh, LOC116406481, bricd5, serpina3m, LOC100485630, ltbp1, zmiz1, LOC100488711, aspn, LOC100495411, LOC105947118, LOC116408256, tgfbi,
LOC116408594, sulf2, LOC100124781, reln, tmprss2.11, muc5acl, fgf16, shh, astl2f, tnfsf15, cilp2, ctsw, adam15, serotriflin, mep1b, cpa6, fibcd1, mmp9, igsf10, ace, LOC100494627, astl2d.5, zpld1, LOC100492634, LOC100494742,
tectb, LOC100494618, astl2d.3, rarres1, il34, LOC108647843, prss3, LOC105948322, mpo, mhc1-uca, fam151a, fcn3.2, ctss.2, fam20a, mmp24, LOC116408210, c1rl, prss57l, mmp15, epx, mhc1-uba13.3, LOC116412322, tafa1, pdgfb, fgf20,
LOC100487773, LOC105947943, fbln5, LOC116406488, ddt, LOC116407591, hapln1, mmp28, spock3, astl2d, blc2l14, klk15, pappa, cilp, mmp25, fgf5, LOC116406955, LOC100495868, rundc3a, LOC100496024, gsn, LOC100495637, mydgf, LOC116410412, tnxb,
gkn1.2, fgf9, XB29208853, trhde, serpinb4, LOC100490788, tpsab1, plbd2, LOC105946018, accs, tnf, ctsz, prtn3, LOC116406581, LOC116411635, miso1, LOC100496745, XB990108, mhc1-uba13, tnfsf14, LOC101733630, klk1, bchel, cpo.2, pglyrp1,
tnc, ccdc3, LOC100485312, LOC116409591, mmp23b, postn, cpz, LOC105945585, LOC116408674, sulf1, LOC100497570, LOC100486572, muc4.2, lum, pon2, enpep, nid1, cpo, cuzd1.2, astl2c, LOC101735147, mhc1-uba7.4, LOC116406662, ppip5k1, serpinf1,
LOC100490728, LOC100496639, csmd3, h2bc11, mmp19l, LOC101731804, ckm, angpt4, anpep, smoc1, serpinb10, vwf, pcsk6, ltbp3, hpse2, LOC100489712, LOC100038041, mhc1-uda, lbpl, serpine3, MGC107908, areg, fgf10, mhc1a, ltb,
s100a16, fzd9, rnls, pam, mmp7, mhc1-uba1.2, umod, LOC100493748, vmo1, LOC100496172, cuzd1, cela1.6, tecta, LOC100496379, LOC100496148, pcsk1, LOC116410386, spock2, ctsg, LOC100491547, mhc1-uba7.2, LOC116410826, LOC105947369, sema4d, napsa,
pappa2, angpt4.2, serpina1, astl3b.4, cst7, astl, LOC100488177, LOC116412418, depdc5, cela2a, zpd, mhc1-uba7.5, vcan, serpinb6, tafa2, fbln7, LOC448367, kng1, tafa3, hapln4, fmod, ctsf, il22, podn, LOC105945848,
LOC100497505, LOC116406577, fam20c, LOC116408688, cpd, LOC105945797, LOC105946711, tpsb2, prelp, apof, LOC116411489, LOC100490896, gzmak, mtcl2, nodal5.2, mmp13, astl3a.3, plod3, mhc1-uba16.3, LOC100498553, LOC100498532, mhc1-uba7.3, LOC100485381, LOC100489842, vwde,
ctsb, LOC116411653, ostn, prtn3l.2, amy2a, fst, omd, mhc1-uba13.4, ctsk.4, serpinf2, lrrc32.2, pla2g15, cdyl2, astl2b, cst3, astl2g, LOC116409495, ctrc, wfikkn2, flrt2, LOC105947509, vegfa, vwa2, LOC101731636, LOC100124852,
LOC100490553, hapln3, cpa3, mhc1-uea, LOC594984, otogl2, cpm, tnfaip6, ctsh, LOC100490275, tll2l, gzma, qsox2, LOC100496532, pglyrp1l, angptl5, LOC116406764, hmcn2, fstl5, acan, LOC100494223, ltbp4, h2bc21, fcn1, LOC100488486,
bgn, serpina10, LOC105945141, LOC101733070, dbh, lgals1, mmp14, XB5949052, npff, pkdcc, LOC100492852, mhc1-uba5

Further genes annotated to more specific terms (139):
gpc6, gprc5cl1, col4a5, epyc, col6a2, frem2, ecm2.2, mmp9.2, fbn2, lamb2, egflam, LOC100498542, col6a5, gpc2, fras1, adamts14, prom2, adamts15, col18a1, adamts12, col28a1, adamts19, prom3, frem1l, lrg1,
adamts2, gprc5a, adamts17, lamb3, amelx, mmp8, LOC100490088, vwa1, col5a2, LOC100497279, col12a1, lamb1, gpc3, col9a1, XB5969698, chadl, zp2, LOC100493912, prom1, col9a2, tgm4, anxa1.2, adamts10, adamts9, frem3,
adamts8, gpc4, hspg2, LOC100494394, impg2, col17a1, frem1, col15a1, zp4, cdh8, efemp1, col4a1, spon2, adgrb3, spon1, adamts16, col6a1, col24a1, gpc5, LOC100494768, qars1, adamts7, adamts1, LOC100491214, LOC100488471,
apov1, LOC100135349, mfap2, cspg4, tlrs5, LOC100493914, LOC100491712, col1a1, c1h22orf39, col4a6, anxa2, LOC100487633, mmp1, otol1, LOC116408897, col9a3, XB5734592, col11a1, col7a1, apov1.2, nid2, anxa1, eln1, lamc1, optc,
LOC105945675, mmp20, adamts5, impg1, colec12, mmp3, adamts6, mmp21l, gprc5cl2, ntn4, ogn, adamts20, col4a2, gfod2, adamts4, col14a1, LOC100489735, mfap5, adamts3, XB995277, lamc2, gprc5b, anxa1.3, ecm2, col6a6,
ucma, col21a1, adamts18, thsd4, fbn3, col27a1, cspg4b, phospho1, LOC100489571, ccdc80, rbp3, lamb4, col16a1, fbn1
